Organism: Homo sapiens
Source: ChEA3, GTEx co-expression library
Content: the 300 genes whose expression follows the factor's most closely across GTEx samples

Co-expressed genes (299):
GINS2 TEDC2 ASF1B ORC1 CENPM CDT1 VRK1 ZWINT RAD54L RAD51 MTFR2 CDCA8 CDCA5 DTL KIFC1 RMI2 HJURP NCAPH SKA1 FEN1 ORC6 FANCI GTSE1 CDC6 SGO1
TYMS NUSAP1 KIF18B CLSPN FANCA BUB1 MYBL2 EXO1 RACGAP1 H2AX MCM2 CHAF1A UBE2C LMNB1 KIF11 RNASEH2A BIRC5 NCAPG TPX2 FANCD2 SPC24 POC1A EME1 MAD2L1 ESCO2
STIL RAD51AP1 PLK1 BUB1B CENPH FOXM1 MND1 TDP1 NCAPD2 PCNA XRCC2 GINS4 POLQ DEPDC1B NDC80 RRM2 MCM4 TRAIP CDC20 CENPK DLGAP5 GINS1 CDC45 PLK4 CCNF
MCM5 SPC25 TACC3 HASPIN CDC25A HMMR CKS2 PCLAF MMS22L TROAP CDK1 AURKB SKA3 MKI67 NUDT1 UBE2T NCAPG2 KIF15 PRIM1 HELLS WDHD1 MELK BRIP1 CCNB2 CENPA
DDIAS NUF2 CKAP2L HAUS8 KIF2A SHCBP1 NEIL3 TOP2A CCNE1 BRCA1 EZH2 RUMY2 TK1 AURKA TTK MCM6 MCM7 KIF18A PIF1 KIF4A RUMY4 CEP55 PRC1 CKAP2 H2AZ1
CENPF FAM111B CCNB1 PRR11 E2F7 SLBP TFDP1 CDC25C POLA2 POLD1 SMC2 GPR55 LPXN PTTG1 CIP2A WDR76 PGAM1 CENPE ARHGAP11A KNTC1 MCM10 APOBEC3B HMGB2 BORA DUS2
KIF14 CHEK1 DHFR TRIM59 MIS18A TONSL ERCC6L TOPBP1 RANBP1 ALYREF CENPW RHNO1 CSTF3-DT CCNA2 ASPM APOBEC3G HVCN1 ZNF367 BRCA2 RPA3 CPSF3 UBE2S POLE2 TMEM277P ARID3A
AUNIP PPIH IL21R CENPL KIF20B ZNF695 TCF19 RFC3 LINC01572 PNOC SPN DEPDC1 CCDC138 ARHGAP11B PTPN7 MAD1L1 KNL1 CDCA2 CEP72 CD48 RFC2 RFC4 RUMY1 SUV39H1 E2F2
DSN1 FBXO43 ATAD5 ZNF724 TIPIN MYO1G TRIP13 RFWD3 ENO1 KIF23 C9orf40 EML2-AS1 ARID3B CENPI TIMELESS IRF5 JPT1 BATF HROB CCDC77 P2RY10 OIP5 PAICS FIRRM C4orf46
BTK PIMREG ABRACL DIAPH3 FANCB APOBEC3H TNFRSF8 FDXACB1 KIF20A SLAMF7 SEMA7A SPDL1 BLM AGPAT5 ZNF296 PBK APOBEC3C NEK2 RAC2 GNGT2 H2AC11 PKM TLR7 DOCK2 RAN
SNX11 TSPOAP1-AS1 WDR54 CCDC18 ECT2 FBXO5 NFKBIE DTYMK TPI1P2 CSK STK4 PFKFB4 IL40 SGO2 NSD2 NUP50 INTS7 TCL1A SIT1 GAPDH PLCG2 PSMC3IP CDCA3 RFC5 SH3KBP1
LAT2 TMEM156 TCEANC2 MCM3 POU2F2 TMPO LMNB2 DNMT1 IKZF3 RHEBL1 LSM4 WDFY4 BCAS4 SEPTIN6 WRAP53 ITGB7 ITGA4 KPNA2 BTLA C3orf38 EXOSC3 NXT2 SMC4 MASTL

Transcription factor: E2F1 (E2F transcription factor 1)
